Organism: Homo sapiens
Source: Harmonizome dataset HuGE Navigator Gene-Phenotype Associations
Set type: phenotype
Association: gene-phenotype associations by automated GWAS curation
Measurement: genetic association by text-mining

Genes (26):
ACE ADRB1 ADRB2 CACNA1C CACNA2D1 CACNB2 CXADR DSC2 DSG2 DSP KCNE1 KCNE2 KCNH2 KCNJ8 KCNQ1 NOS1AP NRG1 PKP2 RYR2 SCN10A SCN5A SELP SELPLG SEMA3A SERPINE1
ZFHX3

Gene set: Ventricular Fibrillation
Uncontrolled contractions of muscles fibers in the left ventricle not producing contraction of the left ventricle. Ventricular fibrillation usually begins with a ventricular premature contraction and a short run of rapid ventricular tachycardia degenerating into uncoordinating ventricular fibrillations. (Human Phenotype Ontology, HP_0001663)
